roof plate spinal cord region
Danio rerio, Alliance of Genome Resources curated wild-type expression

Identifier: ZFA:0001177
Parent terms: is a anatomical entity; is a portion of tissue; part of spinal cord; part of roof plate
Aspect: zebrafish anatomy

Genes expressed here (7):
- auts2b (activator of transcription and developmental regulator AUTS2 b): (Pharyngula:Prim-5, RNA in situ) PMID:28626003
- gdf6a (growth differentiation factor 6a): (Pharyngula:Prim-5, RNA in situ) PMID:18062957
- msx3 (muscle segment homeobox 3): (Pharyngula:Prim-5, RNA in situ) PMID:18062957
- pdlim5a (PDZ and LIM domain 5a): (Pharyngula:Prim-15, RNA in situ) PMID:17937393
- sema3d (sema domain, immunoglobulin domain (Ig), short basic domain, secreted, (semaphorin) 3D): (Pharyngula:Prim-5, RNA in situ) PMID:9915572
- unc5b (unc-5 netrin receptor B): (Pharyngula:Prim-15, RNA in situ) PMID:17708418
- wnt1 (wingless-type MMTV integration site family, member 1): (Pharyngula:Prim-5, RNA in situ) PMID:18062957
